Compound: ALOISINE
Species: Homo sapiens
Database: Probes & Drugs

Targets (12):
- CCNB1 (cyclin B1): biochemical pActivity 6.16
- PTK2B (protein tyrosine kinase 2 beta): inhibitor; biochemical pActivity 6.03
- ZAP70 (zeta chain of T cell receptor associated protein kinase 70): inhibitor; biochemical pActivity 5.58
- CCNB2 (cyclin B2): biochemical pActivity 6.16
- CDK5 (cyclin dependent kinase 5): biochemical pActivity 5.82
- GSK3A (glycogen synthase kinase 3 alpha): biochemical pActivity 6.04
- CDK1 (cyclin dependent kinase 1): biochemical pActivity 6.16
- CDK5R1 (cyclin dependent kinase 5 regulatory subunit 1): biochemical pActivity 5.82
- CDK2 (cyclin dependent kinase 2): biochemical pActivity 9.28
- CCNE1 (cyclin E1): biochemical pActivity 9.28
- GSK3B (glycogen synthase kinase 3 beta): biochemical pActivity 6.04
- CCNB3 (cyclin B3): biochemical pActivity 6.16
